Organism: Homo sapiens
Source: Harmonizome dataset GO Biological Process Annotations 2025
Set type: biological process
Association: gene-biological process associations from curated gene annotations
Measurement: association by literature curation

Genes (8):
IL2, IL2RA, IL2RB, IL2RG, JAK1, JAK3, STAT3, STAT5A

Set: interleukin-2-mediated signaling pathway
A series of molecular signals initiated by the binding of interleukin-2 to a receptor on the surface of a cell, and ending with regulation of a downstream cellular process, e.g. transcription. (Gene Ontology, GO_0038110)
Link: http://amigo.geneontology.org/amigo/term/GO:0038110
